# MTERF3 (mitochondrial transcription termination factor 3)

Organism: Homo sapiens
Source: ChEA3 tissue library, innate immunity
Content: genes co-expressed with the factor in samples of this tissue

Co-expressed genes (300):
RRP9, SLC25A1P5, GRPEL1, NRL, NOB1, DAP3, LGALS9DP, HMGN2P20, DDX56, MRPL10, SLC39A4, EIF6, ZBED8L, EIF3D, TIMM9, FASTKD2, RP11-113A11.1, SPDYE17, C1orf74, SLC25A24P1, WARS2, CCDC51, CCDC86, RPL36AP26, RP11-732A19.1,
PYM1, NOP2, IGLV2-14, UBA52P6, EDC3, PIGH, IGHV5-78, ALKBH1, CH17-39B16.1, EIF4BP5, AC066615.1, CLCN3P1, RPS18P6, IGHV1-18, TIMM23, HMGN2P19, MED28P7, ABCF2, RIOX2, RP11-193E15.4, SLC38A8, RP11-727A23.8, RP11-662B19.1, AC114812.9, RP11-294C11.5,
UNGP3, CH17-39B16.5, RP11-162I7.2, RP11-712B9.5, RP11-115M14.1, BUD13P1, BRI3P1, ACNATP, TAS2R50, RP11-320P11.1, CTD-2290P7.1, ATP6V0CP3, RP11-68I18.2, OR5C1, RP11-252A24.8, TRIM80P, RP11-754I20.3, RP11-78F17.3, ZNF300P1, IGHV1-69, ZNF415P1, RWDD2B, RP11-1H15.1, ZNF98, RP11-362I1.2,
AL022578.1, AC004980.10, RP11-592N21.1, MED20, DEFB108B, AC016142.1, AC104981.1, AL133335.1, AC096921.2, RPS3P7, OR10V3P, SNX29P2, RPL7P9, TRMT10C, RP11-335F8.2, IGLL5, COPS5, FASTKD4, GS1-124K5.12, PSMA5, GTF2IP14, CHMP7, CTD-2158P22.1, MSMP, EMC8,
AC017035.2, RP11-98J23.2, MTERF1, TTC4, RP11-388G3.1, ACTR5, AC073465.3, RPSAP21, SNRPB, NDUFAF7, RPL7P1, BYSL, CCDC33, ABT1, WDR4, ACSM6, GOLGA8F, MRPS35, ABCB4, RPL7P6, LMO7DN, UIMC1, PSMA3, RAD18, C14orf93,
PPIAL4C, SRSF2, MRPS18AP1, NAT9, RP11-429P3.2, GPHRA, RPL21P129, PTRH2, HNRNPA3P7, WDR75, AC002398.9, CTD-2102P23.1, EIF3I, ADH7, FRMD8, RP13-488H8.1, SRP19, UTP6, NPM3, RPL23AP57, CCT7P1, NSUN5, NLE1, LYAR, AC011933.2,
TRAPPC2B, FHIT, RP11-7G12.1, ST13P4, SLC13A4, RPSAP54, MRPL36, ZNF350, RPS10P16, AC096582.9, RPS26P3, FANCG, ZNF701, UBOX5, GOLGA8G, RP11-218F4.2, PSAPL1, PSMC2, PHF5A, SNAP47, ZNF141, PPIA, CENPQ, RP11-796G6.1, TOMM20P4,
SMPD4P1, UTP4, PSMB4, TSG101, DCLRE1C, PTDSS1, CXCR5, EIF2B1, BMS1P22, RPSAP39, PUS1, CSNK1G2P1, AZGP1, DDX39A, COG2, ROR1, AIMP2, MCEE, RPS3AP5, RAE1, RPF1, CPLX4, CENPL, BRIX1, KLHL14,
NXT1, YTHDF2, GLRX2, RP11-183G22.1, DNAJC19, AL137860.1, CICP7, RP11-271K11.5, NR2C2AP, RCL1, RPS19P3, NEIL1, IDH3B, TMEM18, PNO1, RPL7, FXYD7, BTF3, CHCHD2, MRPS18B, DCAF4, ELL3, RP3-461F17.3, CDK4, SMPD2,
NUDT13, ALKAL2, UMPS, RP11-407P2.1, HNRNPA3P15, ARIH2OS, UGT2B4, KCNJ16, GFM2, LLPH, RPP38, AC016734.2, C17orf100, TFIP11, UQCC6, RP11-389O22.5, RP11-146N23.1, PUS3, BOLA2P2, ST13P6, MRPL13, GMNN, MAGOH, GOT2P3, MRPL16,
RBIS, MDH2, BZW2, JAGN1, RAN, TOMM5, PDCD5, PSMA4, MISP, AC109829.2, IGLC1, RP1-278E11.3, RP11-638I8.1, ARFIP2, RP11-266K4.1, MTMR14, TACO1, RP11-763B22.3, RP11-536C10.12, RP4-612B18.1, ZNF485, TAF11, NIFK, RP11-122G18.7, NOL6,
KATNA1, PUS7, TAF9, PISD, MRPL50, EIF2B4, SH3GL1P1, TMEM208, NUP37, MRRF, PWP1, FASTKD3, PRR5-ARHGAP8, RP11-260N14.1, NIP7, PSMA7, LCMT1, SGF29, C10orf95, GEMIN4, NOP58, NME2, COA6, CCT3, SERHL2
